Organism: Canis lupus familiaris
Source: Gene Ontology annotations
Aspect: molecular function
Evidence codes: IBA biological aspect of ancestor; IEA electronic annotation; ISS sequence or structural similarity

Genes annotated directly (1):
- MDM2 (MDM2 proto-oncogene): enables, ISS

Genes annotated directly: enables, IEA (19):
- BOP1 (BOP1 ribosomal biogenesis factor)
- CBX5 (chromobox 5)
- CKAP5 (cytoskeleton associated protein 5)
- DDX5 (DEAD-box helicase 5)
- GEMIN4 (gem nuclear organelle associated protein 4)
- ITCH (itchy E3 ubiquitin protein ligase)
- LONRF2 (LON peptidase N-terminal domain and ring finger 2)
- PES1 (pescadillo ribosomal biogenesis factor 1)
- PQBP1 (polyglutamine binding protein 1)
- PRMT5 (protein arginine methyltransferase 5)
- PRMT7 (protein arginine methyltransferase 7)
- PRPF31 (pre-mRNA processing factor 31)
- PRPF6 (pre-mRNA processing factor 6)
- RNASEL (ribonuclease L)
- RPLP1 (ribosomal protein lateral stalk subunit P1)
- SRP54 (signal recognition particle 54)
- TIMM50 (translocase of inner mitochondrial membrane 50)
- UHMK1 (U2AF homology motif kinase 1)
- WDR12 (WD repeat domain 12)

Genes annotated directly: enables, IBA; IEA (5):
RNF135, SECISBP2L, SECISBP2, A0A8I3SAH2, A0A8I3NRG8

Further genes annotated to more specific terms (101):
- A0A8I3P1P7
- USP16 (ubiquitin specific peptidase 16)
- SEC61A2 (SEC61 translocon subunit alpha 2)
- SRPRA (SRP receptor subunit alpha)
- A0A8I3MDV1
- TMEM223 (transmembrane protein 223)
- CPEB3 (cytoplasmic polyadenylation element binding protein 3)
- METTL17 (methyltransferase like 17)
- OLA1 (Obg like ATPase 1)
- CPEB2 (cytoplasmic polyadenylation element binding protein 2)
- OXA1L (OXA1L mitochondrial inner membrane protein)
- EIF5A (eukaryotic translation initiation factor 5A)
- EIF1B (eukaryotic translation initiation factor 1B)
- EIF5A2 (eukaryotic translation initiation factor 5A2)
- SLFN14 (schlafen family member 14)
- HSPA5 (heat shock protein family A (Hsp70) member 5)
- RACK1 (receptor for activated C kinase 1)
- SEC61A1 (SEC61 translocon subunit alpha 1)
- MTOR (mechanistic target of rapamycin kinase)
- EIF2S1 (eukaryotic translation initiation factor 2 subunit alpha)
- DENR (density regulated re-initiation and release factor)
- TTC5 (tetratricopeptide repeat domain 5)
- A0A8I3NQJ9
- GUF1 (GTP binding elongation factor GUF1)
- NEMF (nuclear export mediator factor)
- DERL3 (derlin 3)
- A0A8I3QJS7
- SHFL (shiftless antiviral inhibitor of ribosomal frameshifting)
- MAIP1 (matrix AAA peptidase interacting protein 1)
- MALSU1 (mitochondrial assembly of ribosomal large subunit 1)
- A0A8I3S739
- A0A8I3NPH2
- A0A8I3NNB4
- CCDC47 (coiled-coil domain containing 47)
- EIF3K (eukaryotic translation initiation factor 3 subunit K)
- ERAL1 (Era like 12S mitochondrial rRNA chaperone 1)
- A0A8I3S624
- RBFA (ribosome binding factor A)
- TMEM147 (transmembrane protein 147)
- NCLN (nicalin)
- SEC61B (SEC61 translocon subunit beta)
- LETM2 (leucine zipper and EF-hand containing transmembrane protein 2)
- LTN1 (listerin E3 ubiquitin protein ligase 1)
- RBM39 (RNA binding motif protein 39)
- CPEB1 (cytoplasmic polyadenylation element binding protein 1)
- DHX29 (DExH-box helicase 29)
- EIF1 (eukaryotic translation initiation factor 1)
- LARP1
- LOC100684393 (small nuclear ribonucleoprotein-associated proteins B and B')
- A0A8I3RYR0
- STRAP (serine/threonine kinase receptor associated protein)
- ZNF574 (zinc finger protein 574)
- PYM1 (PYM homolog 1, exon junction complex associated factor)
- CINP (cyclin dependent kinase 2 interacting protein)
- GEMIN5 (gem nuclear organelle associated protein 5)
- LOC489992 (nodal modulator 1)
- SRP68 (signal recognition particle 68)
- NOPCHAP1 (NOP protein chaperone 1)
- EEF2 (eukaryotic translation elongation factor 2)
- BAG6 (BAG cochaperone 6)
- ZNF598 (zinc finger protein 598, E3 ubiquitin ligase)
- LETMD1 (LETM1 domain containing 1)
- NMD3 (NMD3 ribosome export adaptor)
- NVL (nuclear VCP like)
- A0A8I3MP59
- TMCO1 (transmembrane and coiled-coil domains 1)
- DHX9 (DExH-box helicase 9)
- IFRD2 (interferon related developmental regulator 2)
- NAA15 (N-alpha-acetyltransferase 15, NatA auxiliary subunit)
- MTRES1 (mitochondrial transcription rescue factor 1)
- GTPBP6 (GTP binding protein 6)
- PTCD3 (pentatricopeptide repeat domain 3)
- TACO1 (translational activator of cytochrome c oxidase I)
- SND1 (staphylococcal nuclease and tudor domain containing 1)
- ZNF622 (zinc finger protein 622)
- TMA16 (translation machinery associated 16 homolog)
- RBM23 (RNA binding motif protein 23)
- SRP72 (signal recognition particle 72)
- LETM1 (leucine zipper and EF-hand containing transmembrane protein 1)
- GTPBP10 (GTP binding protein 10)
- DNAJC2 (DnaJ heat shock protein family (Hsp40) member C2)
- MTRFR (mitochondrial translation release factor in rescue)
- CPEB4 (cytoplasmic polyadenylation element binding protein 4)
- SPCS1 (signal peptidase complex subunit 1)
- DHX33 (DEAH-box helicase 33)
- EIF2A (eukaryotic translation initiation factor 2A)
- EIF6 (eukaryotic translation initiation factor 6)
- SEC61G (SEC61 translocon subunit gamma)
- EFL1 (elongation factor like GTPase 1)
- SNRPB
- MRRF (mitochondrial ribosome recycling factor)
- GTPBP4 (GTP binding protein 4)
- MTIF3 (mitochondrial translational initiation factor 3)
- A0A8I3N8H4
- A0A8I3PBW6
- RAN (RAN, member RAS oncogene family)
- A0A8I3Q5I9
- DAPL1 (death associated protein like 1)
- MAP3K20 (mitogen-activated protein kinase kinase kinase 20)
- CSDE1 (cold shock domain containing E1)
- AFG2B (AFG2 AAA ATPase homolog B)

GO term: ribonucleoprotein complex binding
Binding to a complex of RNA and protein.
Identifier: GO:0043021
Synonyms: protein-RNA complex binding; ribonucleoprotein binding; RNP binding
Parent terms: is a protein-containing complex binding
Child terms with annotated genes: signal recognition particle binding (4); snoRNP binding (1); ribosome binding (80); snRNP binding (10); RISC complex binding (4); preribosome binding (6)
